Organism: Caenorhabditis elegans
Source: Gene Ontology annotations
Aspect: biological process
Evidence codes: IBA biological aspect of ancestor

Genes annotated directly (1):
- arp-6 (Actin-like protein C08B11.6): involved in, IBA

Further genes annotated to more specific terms (3):
- fib-1 (rRNA 2'-O-methyltransferase fibrillarin)
- ncl-1 (B box-type domain-containing protein;B-box type zinc finger protein ncl-1;RING-type E3 ubiquitin transferase)
- rrp-8 (Ribosomal RNA-processing protein 8)

GO term: nucleolus organization
A process that is carried out at the cellular level which results in the assembly, arrangement of constituent parts, or disassembly of the nucleolus.
Identifier: GO:0007000
Synonyms: nucleolus organisation
Parent terms: is a nucleus organization
Child terms with annotated genes: nucleologenesis (2); nucleolar chromatin organization (1)
